Organism: Rattus norvegicus
Source: Rat Genome Database Pathway Ontology annotations
Evidence codes: ISO sequence orthology

Genes annotated directly: ISO from SMPDB (20):
- Col1a1 (collagen type I alpha 1 chain)
- F10 (coagulation factor X)
- F11 (coagulation factor XI)
- F12 (coagulation factor XII)
- F13a1 (coagulation factor XIII A1 chain)
- F13b (coagulation factor XIII B chain)
- F2 (coagulation factor II, thrombin)
- F3 (coagulation factor III, tissue factor)
- F5 (coagulation factor V)
- F7 (coagulation factor VII)
- F8 (coagulation factor VIII)
- F9 (coagulation factor IX)
- Fga (fibrinogen alpha chain)
- Fgb (fibrinogen beta chain)
- Fgg (fibrinogen gamma chain)
- Ggcx (gamma-glutamyl carboxylase)
- Klkb1 (kallikrein B1)
- Plat (plasminogen activator, tissue type)
- Plg (plasminogen)
- Vkorc1 (vitamin K epoxide reductase complex, subunit 1)

Pathway: tranexamic acid pharmacodynamics pathway
The pathway of tranexamic acid-target interaction and of the biochemical or physiological responses to drug. It is an inhibitor of plasminogen and used to treat bleeding conditions and in surgery to prevent excessive bleeding  Genetic variations can cause differences in the response of the organism to the drug.
Identifier: PW:0001788
Parent terms: is a tranexamic acid drug pathway
